microRNA set: Cardiac fibroblasts
Species: Rattus norvegicus
Database: miEAA, MNDR mature

microRNAs (1):
rno-miR-29b-3p
